Organism: Rattus norvegicus
Source: Rat Genome Database disease ontology annotations
Evidence codes: ISO sequence orthology

Genes annotated directly (33):
- Smad6 (SMAD family member 6): ISO from ClinVar; ISO from CTD PMID:30455415
- Kcnq1 (potassium voltage-gated channel subfamily Q member 1): ISO from ClinVar PMID:10090529
- Mefv (MEFV innate immunity regulator, pyrin): ISO from ClinVar PMID:10090880
- Gata5 (GATA binding protein 5): ISO PMID:22536403; ISO PMID:24638895 | exacerbates, ISO PMID:21633169
- Tgfb3 (transforming growth factor, beta 3): ISO from ClinVar PMID:28492532
- Crebbp (CREB binding lysine acetyltransferase): ISO from ClinVar PMID:25741868
- Pex6 (peroxisomal biogenesis factor 6): ISO from ClinVar PMID:19877282
- Wbp11 (WW domain binding protein 11): ISO from ClinVar PMID:25741868
- Notch1 (notch receptor 1): ISO from ClinVar PMID:15472075; ISO from CTD PMID:30455415
- Dsp (desmoplakin): ISO from ClinVar PMID:25741868
- Plaa (phospholipase A2, activating protein): ISO from ClinVar PMID:16199547
- Ctnnb1 (catenin beta 1): ISO from ClinVar PMID:25741868
- mt-Atp6 (ATP synthase 6, mitochondrial): ISO from ClinVar PMID:18495510
- Ago2 (argonaute RISC catalytic component 2): ISO from ClinVar PMID:25741868
- Robo2 (roundabout guidance receptor 2): ISO PMID:25691540
- Acvr1 (activin A receptor type 1): ISO PMID:22536403
- Nog (noggin): ISO from ClinVar PMID:16532400
- Gabra1 (gamma-aminobutyric acid type A receptor subunit alpha 1): ISO from ClinVar PMID:28492532
- Actn2 (actinin alpha 2): ISO from ClinVar PMID:28492532
- Fbn1 (fibrillin 1): ISO from ClinVar PMID:11875032
- Vwf (von Willebrand factor): ISO from ClinVar PMID:16985174
- Mgp (matrix Gla protein): ISO from CTD PMID:19350115
- Ndufaf8 (NADH:ubiquinone oxidoreductase complex assembly factor 8): ISO from ClinVar PMID:25741868
- Smad3 (SMAD family member 3): ISO from ClinVar PMID:22167769
- Nkx2-5 (NK2 homeobox 5): ISO from ClinVar PMID:28492532
- Slc2a10 (solute carrier family 2 member 10): ISO from ClinVar PMID:18774132
- Pdcd10 (programmed cell death 10): ISO from ClinVar PMID:15543491
- Bckdk (branched chain ketoacid dehydrogenase kinase): ISO from ClinVar PMID:25741868
- Robo4 (roundabout guidance receptor 4): ISO from ClinVar PMID:25741868; ISO from CTD PMID:30455415
- Traf7 (TNF receptor associated factor 7): ISO from ClinVar PMID:25741868
- Tgfbr1 (transforming growth factor, beta receptor 1): ISO from ClinVar PMID:25741868
- Setd5 (SET domain containing 5): ISO from ClinVar PMID:25741868
- Tcp1 (t-complex 1): ISO from ClinVar PMID:25741868

Genes annotated directly: ISO from ClinVar (9):
Adamts19, Celsr1, Dsg1, Flna, Kmt5b, Lins1, mt-Atp8, Puf60, Unc13a

Further genes annotated to more specific terms (16):
- Tbx5 (T-box transcription factor 5)
- Tbx20 (T-box transcription factor 20)
- Lmna (lamin A/C)
- Slc17a5 (solute carrier family 17 member 5)
- Col9a1 (collagen type IX alpha 1 chain)
- Dmd (dystrophin)
- Idua (alpha-L-iduronidase)
- Ttn (titin)
- Enpp1 (ectonucleotide pyrophosphatase/phosphodiesterase 1)
- Fto (FTO, alpha-ketoglutarate dependent dioxygenase)
- Col4a1 (collagen type IV alpha 1 chain)
- Il6 (interleukin 6)
- Bmp4 (bone morphogenetic protein 4)
- Mmp2 (matrix metallopeptidase 2)
- Trio (trio Rho guanine nucleotide exchange factor)
- Eln (elastin)

Disease: bicuspid aortic valve disease
An aortic valve disease that is characterized by the presence of abnormal two-leaflet aortic valve in at least 2 first-degree relatives.
Identifier: DOID:0080332
Synonyms: BAV; bicuspid aortic valve; familial bicuspid aortic valve
Parent terms: is a aortic valve disease
Child terms with annotated genes: aortic valve disease 1 (5); aortic valve disease 2 (15); aortic valve disease 3 (1)
